Organism: Mus musculus
Source: TFLink, small- and large-scale evidence (part 1 of 5)

Targets (14923):
Oas3, Ovol2, Ntaq1, Slc25a45, Sycn, Dcakd, Btbd1, Zfp692, Sephs1, Sox6, Maf1, Ipo4, Exd1, Ints13, Cdk5, Polr3c, Rap1a, Tmem42, Gins1, Clic3, Cfap97, Slc25a22, Mocs3, Rbck1, Stk16,
Wdr91, Pxmp2, Mpzl1, Slc24a3, G0s2, Lpar6, H2-Q6, Tesk2, Ube3d, Vax2, Slc6a11, Acsf3, Supv3l1, Qrich2, Mnt, Tpt1, Ctbp1, Rnf150, Csnk2b, Plekhg4, Fbln7, Gm10699, Cdh10, Zfp938, Crlf1,
Lrrc10b, Cdkal1, Epn2, Zscan5b, Dctn5, Psmb11, Qng1, Prr7, Plcd3, Mal2, Dpp3, Alkal2, Tubd1, Gm10722, Map3k15, Ifnl3, Tnpo1, Vma21, Efr3b, Mat2b, Cinp, Dnajc18, Sike1, Cers6, Fubp1,
Hgfac, Pabpc1, Hjurp, Gemin4, Styxl2, Ssbp2, Nsa2, Dsg2, Hsdl2, Traf1, Tmem123, Afmid, Ccdc137, Upk3bl, Ca14, Ubxn6, Edem3, Dnaaf19, Capstert, Naaa, Iars2, Hnrnpl, Vwa5a, Apoe, Fahd2a,
Clec2l, Abhd16b, Pkia, Tfe3, 1700020L13Rik, Fuca1, Krt86, Sfi1, Tex26, Il20rb, Tmem116, Cyp2r1, Kifc5b, Cracdl, S100a10, Slc30a5, Btnl9, Ptcd1, Cryab, Itga2b, Parp14, Ube3c, Slc35e2, Taf10, Ttbk1,
Dnajb14, Lypd3, Chst11, Sh2b2, Chd5, Copz2, Chmp2b, Vldlr, Acox1, Mab21l2, Hivep2, Slc23a4, Lhx2, Ralgds, Zfp677, Shc1, Faap24, Rfx2, Rad54b, Bzw1, Psma6, 4921513I03Rik, Rprd1a, Vps25, Fgf20,
Prex1, Dbnl, Frrs1l, Fam222a, Sowaha, Lasp1, Arl4a, Fam221b, Anxa5, Atp11b, Parp9, Ucp1, Crybg1, Panx2, Prkrip1, Ccdc73, Rem1, Lactb, Zmat3, Trpm6, Fbxo42, Cpsf2, Trpm8, Cnpy2, Ubxn10,
Zkscan3, Supt4a, Mei1, Chaf1b, Herc6, Loxl1, Nab2, Cacna1h, Serpina11, Alox12, Slc16a9, Fyco1, Ndufb11, Cryba2, Dnajb1, Slc25a26, Lyrm9, Meig1, Krt78, Zfp790, Eapp, Ccl26, Lrrc57, Trim13, Ythdf1,
Hsp90b1, Setx, Syt16, Arfgef2, Dlk2, Tcf7l2, Spire2, Prim2, Prpf38b, Tmem165, Slc39a9, Mex3a, Nxph1, 8030474K03Rik, Zfp653, Ggt7, Iba57, Zfp746, B230307C23Rik, Zfp558, Kxd1, Meak7, Nphp4, Slc35c1, Cops5,
Dusp22, Flt1, Lyplal1, 2310061I04Rik, Zdhhc19, Dedd2, Rangap1, F11r, Otoa, Atp5mj, D3Ertd751e, Astl, Rarg, Cdh20, Cadps2, Itih5, St8sia3, Pdia6, Gm10782, Ankrd28, Fam178b, Slc13a2, Birc6, Map7d2, Zfp91,
Dach1, Tlr5, Trpc6, 1810024B03Rik, Hscb, Msh4, Usp15, Grm2, Ubl4b, Cd247, Idi1, Mettl25, Cdk20, Rprd2, R3hcc1, Prrg3, Dlat, Zfp334, Avpr1b, Zfat, Zfp652, 2410137M14Rik, Fbxo43, Pbx2, Impact,
Krt8, Nrp1, Pawr, Ush1g, Rad51ap1, Ggh, Ccr9, Spr, Pitpnb, Rhoh, Adat3, Zfp956, Bop1, Fnta, Nek11, Lvrn, Lrrtm3, Katnip, Phf20, Krtap10-29, Ubqln4, Spesp1, Fktn, Edn3, H2ac4,
Adgrb3, Ift43, Cspg5, Orc6, Il1rap, Rbm44, Pdcd6ip, Clec2d, Ier5, Plpp3, Taf1b, Pkd2l2, Fancc, Ydjc, Adam30, Large1, Pex10, Col22a1, Robo4, Tbxas1, Pcgf1, Flnc, B9d2, Nat10, Dnajc27,
Mnmip1, Sptan1, Tdp1, Grk2, Tmem270, Tmem191, Blnk, C130050O18Rik, Neb, Taf4b, Cebpg, 6430550D23Rik, Qrich1, Bub3, Kcnj14, Zfp512, Fam131c, Rimklb, Klhl11, Scamp5, Paip2, Grhl1, Fancg, Tcf12, Tmem35b,
Eid2, Fcho1, Nlrp6, Onecut2, Cdc42ep2, Plin3, Cplx2, Irag2, Dis3l, Shisa6, Papolb, Sstr5, Arpc5, Cib2, Syt14, Lmbr1l, F2r, Gm43720, A730049H05Rik, Mroh5, Cdca7l, Slc41a3, Igsf9, Sh3rf2, Pard3b,
Tcirg1, Pold3, Derl2, Oxnad1, Nol11, Atf2, Erc2, Mei4, Prrt4, Higd2a, Gdf11, Oas1g, Pfdn5, Igsf6, Zfp990, Eif1ax, Kif16b, Ncbp2, Ido2, Brms1l, Cldnd1, Sh2d4b, Ap3s2, Tbc1d10b, Xrcc4,
Mak16, Jrkl, Zdhhc5, Zfp35, Lamc1, Jade3, Tor1a, Fbp1, Fyn, Nufip1, Lix1, Son, Cnih2, Rxfp4, Fgf23, Gdf1, Csgalnact2, Nol4l, Lsm3, Nmur2, Hoxb7, Arhgef40, A330017A19Rik, Lnpep, Dio1,
Tmem163, Ppp1r16a, Map2k2, Gpbp1l1, Rimbp2, Mc5r, Chd2, Ahctf1, Plpbp, Golga1, Kctd6, Jade2, Atg16l2, Hnrnpdl, Siah1a, Apln, Gm12830, Slc35g2, Mycbp2, Camk2b, Zfp865, Elovl7, Ube2l6, Golph3, Gpr158,
Glmn, Cacna1b, Tent5d, Fhad1, Zfp398, Ppp1r13b, Cpt2, St18, Aldoart1, Trim17, Tsc22d4, Obscn, Pwwp3a, Ift20, Atp5if1, Lss, Tapbp, Chsy1, Nisch, Cbx1, Polr2g, Fchsd2, Kbtbd7, Pmel, Mcf2l,
Add3, Mtfr1, 4933427D14Rik, Gm26620, Cdc73, Nfu1, Rab3ip, Txndc17, Rpl14, Rnpc3, Sh3bp5l, Denr, Exoc3, Prmt7, Alg11, Tatdn3, Cfap47, Cfap144, Taok2, Nfe2l1, Ticam2, Aldoc, Ppp5c, Alx3, Kansl2,
Arhgef18, Sec62, Zbtb20, Abhd17b, Szt2, Arhgap27, Rai14, Tmem130, Zfp472, Scgn, Plcb4, Scnn1b, Psma1, Tmem86a, Mturn, Slc9a3, Ica1, Usp34, Cog2, Tdrd12, Necab3, Mrps11, Snrnp35, Me3, Gck,
Gnl1, Eloc, As3mt, Sirt7, Rps27l, Mtcl2, Cacna1s, Lgals8, Eno2, Rtkn2, Gstm6, Elfn2, Cab39, Ca3, Mettl6, Pcdhgb2, Efna4, Gm10840, Ctu1, Llgl1, Smim12, Nkx1-2, Rin2, Slc22a20, Phf12,
Ybx1, Yipf1, Col11a1, Ccdc8, Nop14, Cdh2, Cggbp1, Akr1cl, Kazn, Cic, Carmil2, Ccdc13, Rbis, Ext2, Atxn7l2, Madd, Cdkl1, Rgs16, Dkk2, Tmie, Trmt1l, Izumo4, Ints9, Rbm11, Tti1,
Ywhaq, Kcnj10, Mettl27, Ttll12, Map3k4, Nxn, Sem1, Bdh1, Hoxd1, Zfp362, Zfp964, Cfap20, Nova1, Galnt18, Polr3e, Pbx1, Anapc13, Plcg1, Cdh5, Dpf2, Slc27a3, Slco5a1, Faiml, Bad, Bak1,
Sec61g, Nol10, Galnt11, Diras1, Fzd8, Hmgn1, Cd83, Zfp821, Cryz, Gk2, Azi2, Appl1, Coa5, Parvb, Tmem237, Avil, Syt6, Trmt2b, Pde9a, Dcaf1, Chd6, 1700019A02Rik, Dip2b, Trank1, Rbbp8,
Cryl1, Tnc, Ccna1, Cripto, Ldlrad4, Miga1, Vps51, Brms1, Calb1, Crem, Slc13a3, Pah, Apela, Zdhhc6, Maf, Spsb1, Irak2, Mcc, Sptb, Btg2, Psmd11, Habp4, Mad2l2, Cyp4x1, Pcsk5,
Lsm7, Arhgef26, Ascl4, Jam3, Rps2, Commd1b, Thap3, Vash2, Shld2, Btbd3, Snapc1, Rnf212, Ccdc92b, Rdh13, Mief2, Swi5, Dr1, Arl6, Ncstn, Ece1, Zfp369, Mdfi, Mccc1, Chd4, Pla2g6,
Lrrc18, Cldn23, Gbgt1, Dag1, Surf1, Dgkq, Hes2, Cdc5l, Wnt5b, Immt, Cacna1e, Armcx3, Zfp346, Slc6a12, Tle5, Vegfb, Fxyd5, Luc7l3, Gm37388, Naa38, Wdr48, Sp2, Gm29609, Prune2, Maea,
Cul9, Slc4a4, F2rl2, Rbm12b2, Arpc2, Map2, Rnf216, Entrep1, Aox1, Myrip, Nadk, Rheb, Rps6ka6, Brd7, Slc25a30, Slc9b2, Cpd, Dipk1b, Srp19, Mpg, Btg4, Hmbox1, Zfp280b, Palld, Hck,
Marchf8, Rab26, Zc3h3, Trhr2, Cpne7, Dnajc30, Git2, Wwc2, Rnf185, Nelfa, Scrt2, Avpi1, Arid2, Msl3, Med17, Tars2, Hypk, Gse1, Scgb1b30, Vps37c, Dffb, Dkc1, Fam20b, Gxylt1, Tppp3,
Neurl2, Trafd1, Ap4b1, Gm28036, Ppp1r35, Rere, Fimp1, Gas2l1, Max, Glrx5, Zfp385a, Zgpat, Dclre1b, Ncmap, Ndc1, H2bc27, Ubr3, Aptx, Tsga10ip, Evl, Timm22, Tspyl1, Rc3h2, Akain1, Kcng2,
Dlx4, Efemp2, Trmu, Acadl, Ppwd1, Erich1, Asic3, Pabpn1, Gm28308, Klrg2, Cer1, Ice2, Dmxl1, Gdpd3, Gtf2h3, Tll1, Poli, Tfrc, Fbxo6, St8sia1, Cibar2, Ccs, Rab3il1, Golga2, Idh3b,
Spag9, Galr2, Vdac1, Tor3a, Tmem234, Oxct2a, Mef2c, Plod3, St6galnac2, Fam120c, Prdm13, Gpn2, Med25, Galnt7, Mia3, Emc2, Snap91, Smarcd2, Vwc2, Lefty2, Med1, Hspd1, Clec3a, Hoxb8, Ccdc71l,
Vim, Fgfr1, Fam78b, Slc22a3, Rnf31, Caly, Slc35d1, Epb41l5, Kdm5b, Olfml3, Sars1, Asb6, Rbm4b, Adamts15, Zfp523, Zbtb16, Osmr, Fer1l6, Alkbh6, Pvr, Fuom, Tm4sf1, Fut1, Pgm5, Eri1,
Foxo3, Tubb4b, Cntnap1, Wdr5b, Trpc2, Snw1, Coasy, P3h4, Agt, Myocos, Cep19, Khdrbs1, Tmem8b, Tjp2, Entpd5, Hdgfl3, Erbb3, Antkmt, Vps13d, Luzp2, Zfp54, Hnrnph2, Uap1l1, Xrcc5, Rnf8,
Slc22a7, Afg2a, Wdr83, Slc30a2, Zfp944, Rpf1, Pacrg, Rhbdd2, Rad51ap2, Tmprss12, Pdcd7, Obsl1, Ubxn2a, Tspan11, Ifih1, Rps6ka5, Adgrg2, Smc4, Ubtd1, Slc7a7, Rnf20, Gdpd4, Myo15a, Cep120, Ndrg4,
Cyp2s1, Crebl2, Atxn2, Pim2, Ankrd23, Sel1l3, Aarsd1, Ppp2r5b, Nkain1, St8sia4, Tmem154, Zfp106, Tmco4, Mysm1, Catsperg1, Tmprss9, Mettl22, Zfp867, Lmod2, Slc17a6, Prpf6, Blmh, Slc25a44, Fxyd1, Lhfpl3,
Zfp318, Vwa5b2, Maco1, Abhd12b, Arpc1a, Airim, Fos, Plcb2, Sox30, Rbms1, Cachd1, Phb2, Eif3j1, P2rx2, Etnppl, Pde4c, Kremen2, Kars1, Rock1, Otop2, Dtx3, Cdkl4, Gnb1l, Cdc40, Atrx,
Celf4, Clk4, Clpb, Ddx19a, Pom121l12, Elovl2, Glrx3, Scrn2, Cars2, Zbtb10, Eme1, Zfp706, Sik2, Nkapl, Fbxo22, Cpt1b, Fen1, Hmg20a, Lrrc9, Efcab9, Grin3b, Ten1, Hdc, Rnf213, Abcb6,
Gm826, Tulp1, Gbf1, Exog, Smc5, Mrgprf, Krt77, Atp6v0e2, Setd7, Abcc10, Tekt2, Ndufb6, Col25a1, Trim52, Xpo5, Catsper2, Kdf1, Lmf1, Ddb2, H1f2, Etv5, Tmem183a, Rexo5, Plekhh3, Cetn2,
Dynlt5, Fmnl3, Ect2, Slc25a28, Gm12689, Pcdh18, Dpysl2, Slc39a7, Gm10775, Brd4, 2410002F23Rik, Nipsnap3b, Nsun2, Nus1, Sra1, Has2, Atp11c, Ulbp1, Zscan29, Mocs2, Fam163a, Zfyve9, Sec63, Col24a1, M1ap,
Scaf11, Anxa6, Mrpl34, Bpnt2, Zdhhc20, Bbip1, Zfp1003, Terf2, Chordc1, Abo, Acadvl, Haus2, Sema3d, Hmgb3, Pstpip1, Rwdd1, Ethe1, Cibar1, Rack1, Washc2, Gm29427, Npnt, Fbxw9, Wfdc9, Pmpca,
Alkbh1, Prpf19, Actr2, Dyrk4, Uvssa, Wfs1, Actn2, Nod2, Cmas, Kcnc3, Rab18, Gna13, Stat6, Hsd17b7, Per1, Tbl2, Slc25a35, Xkrx, Cd84, Sorcs3, Grin3a, Fam131b, Csnk2a2, Mettl16, Ccar2,
Ankrd12, Eed, Plcg2, Srsf12, Nicol1, Alg2, Gm15557, Pglyrp1, Ube2b, Prkaa2, Skap1, Boc, Pls1, Ufsp2, Plekho2, Ctf1, Wap, Wdr76, Cyb5d2, Prrg1, Matn4, Hcrtr2, Cyp4f17, Zbed4, Mcoln1,
Ints5, Scand1, Gngt2, Krtap10-25, Gatad2a, Smarcad1, Mpp1, Morn2, Bcat2, Fpgs, Wdr90, Snrpd3, Or1j10, Map3k3, Tm2d1, Cgref1, Zfp12, Slc13a4, Agap2, Ncapd2, Prxl2b, Gm20431, Drd4, Gucy1b1, Nap1l4,
Aoc2, Zap70, Efhd2, Eif2d, Wdr75, Fxr2, Aqp5, Tarbp2, Susd6, H2az2, Chmp5, Gadd45g, Sap30, Tmem275, Kcnk2, Calml3, Prn, Fryl, Rps19, Chchd7, Dnah9, Daam2, B230217C12Rik, Ap4e1, Ist1,
Noxa1, Dedd, Smim29, Tmem125, Med18, Commd10, Bckdk, Rnf220, Alas1, Fbxo30, Etv3, Hsph1, Col26a1, Magt1, Myh7b, Gbp7, Coxfa4, Ccdc12, C1ql2, Cap1, Slc7a5, Mdc1, Grb2, Zfp532, Zranb3,
Ebna1bp2, Fhdc1, Calml4, Dpy19l4, Pdcd11, Zswim5, Kcnk13, Prickle4, Thyn1, Adrm1, Nudt4, Fam227a, Tcp1, Armcx1, Artn, Nucb2, Sar1a, Gal3st3, Mrpl38, Fam20c, Gsk3a, Prr29, Dph3, Dusp7, Il17rc,
Tnfrsf1a, Polr1has, Itgam, Ccr10, Actg1, Zfp710, Chaf1a, Tedc2, Scai, Wdr70, Sqor, Zscan10, Ankra2, Senp2, Amn1, Ca7, Tti2, Abra, Pctp, Ncdn, Accs, Zfp1006, Thbs1, Samd1, Klhl15,
Gm20403, Ap1m2, Cfap161, Rplp1, Hoxd3, Vcpkmt, Kcnab3, Pou3f4, Eid1, Anxa2, Pecam1, Nkx2-4, Cyp20a1, Mbtps1, Slc52a3, Mtfr2, Defb29, Supt5, Cebpzos, Ap1s1, Ttll6, Mgat1, Spo11, Limd2, Rcn3,
Zc3h10, Zc3hav1l, Cxcl14, Ndufaf5, Ano5, Nlgn2, Spata7, Pdzrn3, Hivep1, Fancl, Purb, Gpr176, Mtx3, Tmt1a3, Nrtn, Gstm4, Nos1ap, Pnkp, Ahrr, Zdhhc24, Dus1l, Sall3, Axdnd1, Zfp819, Mgat4c,
Psmd9, Armcx5, Exoc2, Ankrd27, Zim1, Ncald, Gjd3, Taf1c, Jhy, Kpna4, Zc3h12d, Nsmaf, Oas1f, Sdha, Greb1, Eif4e1b, Dixdc1, Top3a, Nptx2, Calcoco1, Dmac2, Fam241b, Slc19a3, Zfp605, Dhx40,
Stx1a, Bcorl1, Pafah1b2, Selenov, Npsr1, Kat8, Pemt, Eif4a3, Wtip, H1f8, Celf3, Zhx2, Mbtd1, Kif5b, Kmt2a, Hic2, Trpc1, Poc1a, Zfp365, Naxd, Mogat1, Kif3a, Cd164l2, Fbxl2, Spatc1,
Fam219b, Slc5a2, Fmo4, Tia1, 1700010B08Rik, Hpgds, Thsd1, Tex52, Tdrkh, Eef1b2, Mrpl37, Spink2, Ppfibp1, Clock, Gorasp2, Cklf, Smu1, Trib3, Gpat3, S100a6, Pex7, Cubn, Golga4, Tssk6, Fndc8,
Zswim3, Trim36, Nudt1, Tcea3, Insr, Dgkd, Prkag3, Cdk2ap1, H3c2, Tpm3, Ano3, Dclre1a, Pakap, Cdc25a, Armh3, Nudc, Rnf39, Pcdh11x, Pak6, Txndc16, 4933406P04Rik, Trim11, Mall, Glt8d1, Nr1h2,
BC049762, Serinc5, Kcnip2, Mrgprg, G6pc3, Rfx5, Slc2a8, A330070K13Rik, Cx3cl1, Rnd1, Dctd, Ctnnbl1, Nedd8, Med13, Mex3b, Hells, Pus7l, Ift54, Catsperd, Clgn, Lrrc52, Adcy2, Kctd9, Ess2, Rasd1,
Prex2, Rad23a, Selenof, Unc50, Capzb, Nkx2-5, Slc3a2, Zfp7, Ncbp1, Fndc3b, Csnk1a1, Zfp30, Gucy1b2, Papola, Lrp10, Gnpda2, Clcn6, Mroh6, Ube2ql1, Sdf2, Tax1bp1, Zdhhc4, Ppfibp2, Vstm2a, Efnb3,
Scn10a, Clasrp, Smndc1, Dcaf5, Trim7, Metrnl, Cited1, Piwil4, Golm1, Ube4a, Ftl1, U2af1, Antxr2, Zbtb12, Fbxo41, Myo1f, Adgrl4, LTO1, Idh2, Intu, Ccdc190, Trpv6, Stpg2, Gins2, Mtss2,
Dock6, Mettl28, Enkd1, Tafa5, Acat2, Jdp2, Lhx4, Vpreb1b, Rspo3, Zfp367, Plxnd1, Rhebl1, Mrm3, Eif4a1, Cd40, Lhfpl2, Tbce, Flnb, Hoxa5, Krt87, Npepps, Cdan1, Tmem161a, Or11m3, Ccdc138,
Bcas3, Jsrp1, Eif5, Rpl39l, Scrib, Tbca, Znhit6, Tbx10, Srebf1, Tox3, Ccpg1, Syt8, Srpk2, Rrad, Dffa, Synpr, Coq9, Gtpbp4, Lyrm7, Hook3, Rrp12, Il15ra, Tmem219, Plscr5, Jcad,
Ddx18, Gnaz, Plxdc1, Adi1, Flt3, Slitrk1, Ddit4l, Degs2, Xrcc2, Spag16, Cd160, Coxfa4l3, Mtrex, Gm21992, Slc24a1, Tmem45a, H2bc22, Smg5, Rcsd1, Ism1, Tra2b, Ybx2, Slc25a53, Srrm4, Sgsh,
Pigq, Evi5l, Ocel1, Zfhx4, Fcrla, Gid4, Tsen54, Nudt22, Foxg1, Adgrd1, Mcoln2, Sec14l3, Sec11c, Morc2b, Epdr1, Smg6, Skida1, Cdca8, Fastkd5, Tmem245, Kcnd2, Scube1, Ago1, Hagh, Sec16b,
Ivns1abp, Mocos, Mrpl4, Negr1, Renbp, Dact1, Dusp1, Klhl2, Epcam, Cacna1d, Nkx2-2, Mcph1, Sys1, Smim13, Cars1, Kmt5c, Wdfy3, Adat1, Ldlrap1, Mrps34, Gria3, Snx9, Ajm1, Psmd2, Ntrk2,
Map3k7, Tacc1, Nfe2l3, Dram1, Zpbp2, Gng11, Cd27, Llgl2, Zfyve19, Prodh, Whr1, Polr1d, Brd9, Slc7a4, Nkx2-6, Abcb4, Mymx, Abcg1, Spint1, Dnaaf10, Sec22c, Pgk1, Ube2n, Mrpl2, Hebp1,
Gchfr, Cdkn1a, Rps23rg1, Dbi, Gdpgp1, Pex11b, Ncf2, Rbbp9, Pax6, Abcd1, Zfp160, Ptpn20, Zmat5, Tex11, Kcnab2, Utp18, Taf8, Chmp4c, Cct8, She, Irf6, Timm8a1, Agpat1, Wee1, Tet3,
Cmtm6, E230025N22Rik, Parp4, Gdf3, Upp2, Btf3, Arhgap29, Phactr3, Chchd1, Akap13, Adcy8, Alg13, Sfmbt2, Acbd5, Lmna, Tent2, Srpk3, Cimap2, Cd63, Apobec1, Armc10, Zfp977, Ssr4, Xkr4, Epg5,
Dpep1, Arhgef1, Camk2a, Osbpl11, Phlda3, Drosha, Ptges2, Mob4, Nme6, Sh3gl1, Pllp, 4930595D18Rik, Jazf1, Themis, Cip2a, Agtrap, Pnpt1, Mars2, Cbx4, Duoxa2, Nr2f1, Tex30, Larp1, Slc38a10, Jmy,
Mis12, Ahi1, Lsm14b, Srpx, Sstr3, Cxadr, Niban1, Fam91a1, Aldh6a1, Mylip, Zbtb26, Syt10, Pomk, Sertad2, Atf6, Gem, Btf3l4, Fsip1, Babam1, Gap43, Lrrc2, Actg2, Gal3st1, Lrfn1, Fndc1,
Timp2, Clpp, Slc7a11, Cutal, Ipo8, Gnas, Ankrd13c, St7l, Rab40c, Armc6, Pmpcb, Usp46, Tasor2, Trim24, Ift140, Pdia4, Spout1, Odr4, Alkbh5, Fsip2l, Cdc42bpa, Mlx, Btg3, Tes, Zfp661,
Mansc1, Tfdp1, Sprr2a3, Grid1, Gkap1, Sema4d, Noazfp, Slc16a2, Ffar4, Ptpn12, Nbeal2, Arrdc1, Rap1gap, Sesn2, Sdc2, Gtsf1, Tmem158, Plin2, Eci2, Tmc8, Emilin2, Tekt1, Ptchd1as, Mrps15, Abcc1,
Ptgr2, Slc26a7, Snx12, Col8a2, Foxn1, Socs6, Scarb2, Atp6v0d1, Nktr, Pot1b, Anks6, Ssna1, Taok3, Gli1, Kcnma1, Dlgap4, Pcbp2, Rnf6, Ifitm2, Mul1, Slc25a2, Tssk2, Tmem97, St3gal2, Gnb3,
Tmtc1, Ccdc61, Foxr2, Mrpl45, 2200002D01Rik, Pi4k2a, Smpd4, Armc5, Tenm3, Nphs2, Degs1, Cecr2, Erh, Kdm5c, Shroom3, Ulk3, Sub1, Tedc1, Ttk, Snai2, Mxi1, Vsir, Eng, Usp18, Ppp2r1b,
Efcab7, Gucy1a1, Trim62, Coro7, Rmdn3, Nme2, Art3, Adprhl1, Ppargc1b, Adcyap1r1, Cyp2u1, Sox9, Egr4, Gramd4, Slc5a4a, Cfap157, Ppp1r37, Fbxw7, Ift74, Glo1, Derl1, Slc10a7, Ntm, Dock8, Cse1l,
Hykk, Rundc3b, Clns1a, Pwp2, Elavl3, Ubr5, Cacybp, Capn5, 4833439L19Rik, Rgs6, Cdon, Ddhd1, Slc35d2, Arf1, Polr1e, Chmp4b, Rnf113a2, Nptx1, Gpr160, Rmdn1, Lgi3, Atad5, Cbx2, Lrif1, Ppm1d,
Phldb1, Stard13, Fgd2, Mterf4, Slc25a32, Lyar, Snapc3, Ddx27, Pqbp1, Adamtsl3, Extl2, Ttc39b, Slain1, Gga3, Tigar, Sdad1, Thoc7, Coa4, B4galt7, Coq4, Vps9d1, Pros1, Tmod1, Tcf21, Khdc4,
Zfp593os, Pus1, Gm10308, Zfp36, Ndufa1, Lypd4, Lta4h, Slc24a4, Tmcc1, Taf5, Ssr1, Tubgcp3, Wdr17, Selenoi, Dusp9, Psma3, Aqp1, Psen2, Srgn, Gli2, Gpr20, Gin1, Bex2, Gpr12, Hoxa2,
Khsrp, Cabp7, Rps6ka1, Ralgapa1, Evc, Jpt2, Micall1, Aurkaip1, Homez, Nrxn2, Klhl29, Pkdcc, Naga, Adgrb1, Elavl2, Klhl7, Tagln2, Mthfd1l, Macrod2, Celf6, Mat2a, Heatr1, Shisal2b, Cdt1, Rbm19,
Vps29, Krt33a, Plxnb3, Hspb6, Gm17482, Trim29, Il17rd, Zfp808, Skic3, Gm6133, Pcna, Irf2, Mgst3, Pdlim4, Stard10, Osbpl6, Cfap61, Nsmf, Usp47, Ephx4, C1ql1, Hyal1, Atp8b2, Hcn3, Ralgapa2,
Dnajc10, Dnaja1, Atoh1, Cfap100, Ift38, Zfp628, Dnajc3, Ndufs4, Mthfd2, Grap, Rttn, Or6c38, Ifitm5, Homer1, Dok5, Pdp2, Apba2, Gpr4, Tmprss2, A630095N17Rik, Ccnd1, Gpatch2, Cplx1, Poldip2, Gm17428,
Dcun1d5, Irx4, Nkd1, Ropn1, Mid1, Clhc1, Proz, Gjb4, Ccdc102a, Acta1, Slc25a46, Zbtb7b, Bfsp1, Fkbp9, 3110001I22Rik, Prr19, Adamts19, Stn1, Gng2, Rps6kb2, Cnot2, Sh2d6, F7, Dglucy, Mycl,
Sema4a, Krt14, Tmem139, Gtse1, Smpd3, Afap1, Plekhg5, Tasp1, Ube2e3, Pcdhac1, Mta3, Tbc1d13, Mob3b, Tut7, Dvl3, Dtl, Mgarp, Klhl34, Exosc1, Tkt, Opn4, Bcl2l11, Slc27a4, Slc35a5, Zfp410,
Zfp438, Galp, Prrt3, Bmp8b, Hhipl1, Tubb1, Uprt, Wscd2, Alox8, Lgalsl, Itln1, Hbegf, Nup214, Itgad, Cop1, Rbmx, Tmem170b, St6galnac6, Ift25, Alox5ap, Crat, C1ql4, Zfp518b, Vps39, Selenon,
Ankdd1a, Foxc2, Abhd5, Spdye4b, Vstm5, Fdps, Ift80, Alad, Prodh2, Alg3, Smurf1, Soat1, Dyrk2, Ptk2, Crym, Dtx4, Gpalpp1, Rnf41, Ddx51, Pde1a, Prokr1, Cpap, Zfp92, Qser1, Usp6nl,
Stx7, Scamp3, Elp5, Chmp6, Plekha2, Stk3, Dzip1l, Cpne6, Dhx36, Gpld1, Zic5, Lrrc71, Wdr55, Lrch3, Naa10, Gm2381, Prune1, Phf8, Mast2, Ctbp2, Rbm43, Maml3, Zfp760, Dgat2, Krt9,
Ppm1a, Cnnm3, Pou2f1, Meiosin, Uggt1, Nrxn3, Srpk1, Fbln5, Smim24, Zfp157, Adam23, Tpp2, Mapk8ip3, Sfxn2, Glt28d2, Ppat, E4f1, Stim1, Ism2, Sgta, Insyn2a, Rhov, Tagln3, Gm14180, 2310057M21Rik,
Pip4k2a, Pde4dip, Csnk1e, Xkr6, Cemip2, Aph1a, Hdac4, 1810049J17Rik, Epor, Fmo1, Cmtm4, Sfr1, Mpnd, Rnf130, Slc10a4, Mtarc2, Ddx31, Nxpe5, Dnm1l, Ndufa7, Myo15b, Dpy19l2, Sorcs2, Dnajc21, Hmox2,
Eef1a1, Zfp691, Mki67, Adipor1, Babam2, Rtf2, Trappc13, Acvr2b, Mrfap1, Ddx42, Scaf1, Dcbld1, Cnst, Taf6, Zhx3, Thrb, Dcdc2a, Eef1a2, Ccdc136, Lix1l, Adgra1, Stard5, Mastl, Dcbld2, Myo18b,
Atraid, Ctxnd1, Irf1, Ednra, Llph, Zic3, Nradd, Gm9837, Tanc2, Kctd5, Acsl3, Ms4a4d, Gopc, Frrs1, Cadm2, Otof, Sgms2, Naa50, Scarf2, Usp35, Gfra1, Vwce, Myo5a, Fbxo28, Slf1,
Oga, Aldh9a1, Dph1, Muc6, Grm1, Ssb, Igf2r, Zfp868, Lrba, Vac14, Rassf4, Plekha3, Dctn2, Ints14, Maml2, Setdb2, Slc60a2b, Mtmr3, Fbxl6, Lrrn2, Cdr2, Atp6v1c1, Col4a1, Or51i2, Cdh15,
Xpo6, Disp2, Fanci, Wdr19, Sorbs2, Wdr11, Gdf10, Faf2, Srrt, Cmc2, Stbd1, Cd320, Rragb, Gba1, Zbtb5, Abhd17a, Polb, Lrr1, Traip, Fhip2a, Gnal, Gps2, Adam5, 1700109H08Rik, Trim16,
Arpp21, Mtch1, Uqcc5, Spp1, Ak4, 4930544D05Rik, Rsph14, Rab39a, Gm20517, Zhx1, Klf14, Rpl13a, Sec24b, Fbxl12, Cds2, Avl9, Gnb2, Mrgbp, Acoxl, Eif3m, Slc22a23, Top1, Adk, H2-M5, Nfil3,
Sytl2, Comtd1, Cdc50a, Tcaf1, Map2k5, P4ha1, Drc4, Ereg, Net1, Stab2, Cog6, Cdk16, Wnt2b, Zbtb47, Tfpt, Cort, Sec16a, Qrfpr, Tll2, Tmem178b, Ccl20, Snx18, P3h3, Klhl20, Padi6,
Ndst1, Sema4f, Atl3, Fam185a, Cuedc2, Stxbp4, Fbxo45, Bcl2l12, Tbc1d1, Speg, Ehbp1l1, Ccdc9b, Sntb1, Ddn, Tmem184c, Hspbap1, Whrn, Ptgs2, Ell, Trim47, Acad9, Megf10, Foxp2, Med21, Syt2,
Mlf1, Nom1, Adamts6, Brinp3, Taf12, Hs3st2, Gm10717, Marf1, Meis1, Spsb4, Zfand4, Hspa14, Gja4, Ski, F2rl3, Ptpn5, Rbbp5, Rab3c, Mllt11, Usp31, Nlrx1, Ing5, Celf2, Stx1b, Ttc32,
Cd248, Scml4, G3bp1, Epha4, Alg1, Cyb5r4, Lair1, Cfdp1, Hexim1, Apoh, Sipa1l1, Aire, Tie1, D5Ertd579e, Rint1, Parm1, Exosc8, Rnf187, Rgs19, Cad, Hikeshi, Lmnb2, Vsx2, Snrpb, Dusp15,
Rbmxl2, Ntrk3, Galk2, Pex26, Dynlrb2, Gm2237, Ndrg3, Sema4g, Tradd, Foxf1, Rspry1, Hps5, Phykpl, Cacna1a, Mphosph8, Rbm10, Ptpn18, Kdm4d, Or10k2, Nomo1, Mixl1, Dera, Pwwp3b, Arhgap36, Twsg1,
Zbtb45, Ppp1r1b, Cend1, Mapk14, Zfp551, Acbd6, Dbt, Polr2j, Gal3st4, U2af2, Spata21, Dhrs7b, Cenpf, Cimip5, Igf2bp1, Bex3, Gcc1, Slc39a8, Adra1b, Fan1, Tacr3, Errfi1, Slc37a4, Ccnc, Usp20,
Drd3, Gm5113, Snx2, Gprin2, Asphd2, Kcnh1, Angptl2, Stx8, Egflam, Ceacam10, Dctn3, Isyna1, Get4, Igfbpl1, Gmeb1, Tsnax, Gar1, Dpm3, Arf4, Gm14190, Tmem45b, Slc15a3, Slc25a3, Cog8, Ntan1,
Grm8, Mtx1, Ncoa2, Bend4, Zfp3, Ank1, Pacs1, Tmem138, Clba1, Mapk7, Rxrg, Mbd3, Rasa2, Slc25a29, Otulinl, Atp5mg, Tpm3-rs7, Gstm7, Etfa, Ap3m1, Fbxo9, Acot11, Stxbp6, Lpcat2, Mre11a,
Nudt11, Stradb, Hspb2, Rwdd3, Vwa7, Fry, Gm10644, Odad3, Slc35a3, Vmn1r4, Ctsb, Maff, Tgfb3, Glmp, Gm9936, Mrpl30, Bag4, Ehd1, Slc25a17, AU015836, Bsn, Crmp1, Map4k2, Sack1e, Arfgap1,
3300002I08Rik, Nup37, Hoxb4, Rcc1, Pde8b, Tex54, Acvr1c, Frem3, Bhlhb9, Camk2g, Marchf5, Pank3, Pelo, Dennd1a, B4galt4, Procr, Col16a1, Shtn1, Fbxo34, Rabggta, Mtus2, Chad, Cgrrf1, Drp2, Depp1,
Stard3, Exo1, Ermp1, Barhl2, Lrp12, S1pr2, Rnpepl1, Akt2, Mtr, Plek2, Cpa1, Grk3, Mrps18b, Cbx8, Hoxd9, Trappc2b, Thap2, Ep400, Scd2, Nab1, Snrpb2, Ly6h, Gtf2ird1, Glt8d2, Mst1r,
Cygb, Fam237b, Casp2, Naa20, Gm11149, Deaf1, Brpf3, Hoxc8, Srsf4, Mettl17, Banf1, Shoc2, Exph5, Exoc8, Osbpl7, Plk1, Trpc3, Stxbp5, Tjp3, Bcas1, Ift57, Rev1, Kif1c, Brsk2, Fbxo46,
Elmo1, Uhmk1, Ets2, Dmbx1, Ppl, Zdhhc13, Eps15, Gm10406, Slc1a7, Tcea1, Usp2, Sec14l1, Grem1, Slc4a7, Pgs1, Lrrc37a, Myo1d, Pank2, Nudt9, Mrps5, Kif12, Capn11, Zfp235, Plekhd1, Syvn1,
Polh, Stim2, Kpnb1, Scn1b, Cc2d1a, Decr1, Fnbp1, Timp1, Sppl3, Ifitm3, Myo5c, Gstt1, Prss40, Fcer1g, Itga1, Copb1, Iqck, Gm10715, Eif4h, Zfp84, Eif2b2, Sanbr, Espl1, Slc25a19, Xrcc1,
Dhrs1, Sec22a, Cptp, Smpd5, Krtap28-13, Gjb5, Agtr1a, Dnase1l3, CK137956, Ptrhd1, Fkbp10, Prlh, Usp30, Asah1, Tm9sf1, Trim2, Spry1, Pdpk1, Abcg8, Ssc5d, Cox5b, Gnl3l, A130057D12Rik, Rpp21, Eif4g1,
Polr2f, Tlk2, Atp7b, Csad, Prorp, Slc2a10, Eif2s2, Ube2t, Nr5a2, Nudt21, Pkhd1l1, Jak2, Sh3bp1, Ntng1, Hcn4, Nol9, Bpifb2, Txndc5, Spg21, Tufm, Cep128, Mpdz, Dis3l2, Rbm12, Or8g30,
Abraxas2, 9430015G10Rik, Notum, Zbtb4, Slc1a4, Mtf1, Arg2, Cnot6l, Dennd4c, Fras1, Ercc5, Hemgn, Gpc2, Tprkb, Arhgap12, Polrmt, Zfp296, Dnttip1, Rps20, Ccna2, Xcl1, Dmtf1, Fn3k, Eif5b, Lif,
Prkra, Ptp4a3, Mtmr7, Vax1, Pkd1l3, Glis2, Macir, Gdpd2, Rasgef1b, Prss27, Rab3gap2, Timm23, Slc39a10, Tmem47, Slf2, Ckap2l, Actl6b, Herpud1, Cacna1g, Inhba, Trappc5, Mettl9, Dlg3, Alppl2, Trim68,
Tank, Ascc2, Cdk11b, Tmpo, Fars2, Unc13b, Mfap1a, Ldhb, Kdm1a, Zfp185, Ccdc134, Cdh6, Zmynd15, Klk5, Themis2, Abcb8, Atp8a2, Klf9, Cdk15, Uqcr11, Slc26a4, Dab2ip, Hexd, Ctcfl, Kpna1,
Upk3b, Tnks, Gdpd5, Dzip3, Anapc7, Scpep1, Clstn1, Adamts1, Ikbke, Chkb, Boll, Agbl3, Kdelr1, Ccdc122, Phb1, Smarcb1, Il12a, Rusc1, Tmem247, Tsr3, Cep95, Cox17, Atp2b2, Arhgap11a, B4galnt2,
Sec61a1, Foxred2, Slc12a4, Ptchd4, Mmp23, Sox21, Phc3, Kcna3, Ttc13, Trappc14, Gm12258, Pax4, Dtd1, Cdadc1, Pla2g2c, Atp5pf, Pram1, Tmem242, Dach2, Wdr72, Mtfmt, Draxin, Hspa13, Als2cl, Pdxdc1,
Nmb, Otx1, Rab4b, Avp, B3galt1, S100a11, Dnm1, Atosb, Crtac1, Pbld1, Dusp5, Nr0b1, Thap7, Shc3, Bloc1s5, Cox4i2, Pdzk1, Psmd5, Zfp703, Dnajb9, Nlrp4c, Slc25a16, Nck2, Crbn, Hmga1,
Apcdd1, Klf16, Gm10447, Adamts9, Gm6871, Armc7, Penk, Lzic, Lad1, Ndufs3, Nfkbid, Parl, Tmem176b, Osgin1, Zfp36l1, Aanat, Clasp1, Ddost, Ntmt1, Lzts1, Cxcr3, Pdzd2, Nwd1, Socs1, Uqcrh,
Trp53i11, Cln6, Igsf9b, Tmem9, Tmcc2, Ecsit, Zfp27, Tyw1, Cbx6, Calu, Pex11a, Mrps14, Prr14l, Nlrc3, Rbm6, C1qtnf1, Osgepl1, Cox8c, Jakmip3, Zbtb18, Nfib, Ccny, Gm10382, Zfp729a, Krt83,
Ankrd44, Rxfp3, Fbxl8, Panx1, Sesn1, Selenos, Npy4r, Zbtb37, Col1a2, Rimkla, Lypd6b, Lrrc75b, Hoxc11, Cadps, Asb2, Vps37a, Pals2, Ift52, Tbc1d14, Dhdds, Mrm2, Gpr37l1, Ly6g6c, Blm, Wdr35,
Prc1, Med8, Uros, Als2, Clec16a, Tfeb, Smdt1, Rnaseh2b, Wnt9a, Med13l, Inka2, Cldn22, Col4a2, Aplp2, Plvap, Gm4707, Atp5mk, Pfkfb1, Zfp976, Sdhaf4, Krt2, Zbtb41, Scara5, Fdxr, Six1,
H2ac10, Tmf1, Col23a1, Rgl2, Lamtor3, Sfpq, Meox1, Zc3h18, Pkp1, Trp53bp1, Zfp300, Wdr27, Sntb2, Ccdc40, Wdpcp, Cilp2, Akr1b10, Acsbg2, Ppard, Il34, Cdk6, Hoxd12, Snx8, Dlx2, Clk3,
Smim35, Hcfc1, Dnajc5b, Prpf40b, Ube2k, Rftn2, App, Nup133, Rab14, Tuba3a, Nudt8, Ube2c, Onecut1, Ltc4s, Gm6658, Hemk2, Megf11, Rasip1, Mad2l1, Arap2, Vhl, Cdc123, Uvrag, Hnrnpc, Cystm1,
Gpc5, Heyl, Timcc, Tbx15, Vav3, Edc3, Ccdc69, Irf2bp2, Pet117, Gatm, Mpp7, Tapt1, Rpl13, Raet1e, E030030I06Rik, Ostf1, Dhx16, Galnt16, Fnip1, Rab6a, Unc93b1, Klf2, Ptov1, Gm6034, Tle4

Transcription factor: Tet1 (tet methylcytosine dioxygenase 1)
